Gene list: PMC7338995-mmc9.xlsx-Sheet1-2 Cluster Up
Species: Homo sapiens
Database: Enrichr library Rummagene signatures
Study: PMC7338995
Set type: gene sets mined from supplementary tables of open-access papers
Resource: https://rummagene.com/

Labelled up (1448):
A2M, ABAT, ABCA3, ABCA7, ABCA8, ABCB4, ABCB5, ABI3BP, ACAN, ACKR3, ACP5, ACSBG1, ACSL5, ACSM3, ACSM5, ACSS1, ACTA2, ACY3, ACYP2, ADAM12, ADAM21, ADAMTS1, ADAMTS10, ADAMTS13, ADAMTS15,
ADAMTS17, ADAMTS2, ADAMTS5, ADAMTS8, ADAMTSL1, ADARB2, ADGRB3, ADGRG2, ADHFE1, ADRA1B, ADRA2A, AGT, AK5, AK8, AKAP6, AKR1B10, AKR1B15, AKR1C1, AKR1C2, AKR1C3, AKR1C4, ALCAM, ALDH1A1, ALDH3B1, ALK,
ALPK2, AMPH, AMT, AMY1A, AMY1B, AMY1C, AMY2A, AMY2B, ANGPT1, ANGPTL1, ANGPTL7, ANK3, ANKDD1B, ANKRD2, ANKRD24, ANTXR1, AOC2, APOE, APOL1, APOL2, AQP4, AQP9, ARFGEF3, ARHGAP15, ARHGAP20,
ARHGAP24, ARHGAP28, ARHGEF16, ARHGEF37, ARL4C, ARL9, ARMC12, ARMH1, ARMH4, ARRB1, ARRDC4, ARSA, ASB2, ASPA, ASPN, ASS1, ASTN1, ATF3, ATOH8, ATP1B2, ATP8A1, ATP8A2, ATP8B4, AVIL, AXIN2,
AZGP1, B3GALT2, B3GALT4, BAALC, BASP1, BBOX1, BCL11A, BCL6, BCO1, BDKRB2, BDNF, BEGAIN, BEST1, BEX1, BEX2, BGLAP, BGN, BIRC3, BLNK, BMF, BMP4, BMP5, BMPER, BOC, BPIFB1,
BRINP2, BRINP3, BST1, BST2, BTBD19, BTC, C1QTNF6, C1QTNF9, C1QTNF9B, C1R, C1S, C2, C3, C4A, C4B, C4BPA, C4B_2, C5AR1, C6, C7, CA11, CA12, CA8, CACFD1, CACNA1C,
CACNA2D2, CACNG7, CADM1, CADM3, CADM4, CALCA, CALHM5, CAMK1D, CAPG, CAPN3, CAPN6, CAPSL, CASP1, CATSPERE, CATSPERQ, CBLN2, CBLN3, CCDC146, CCDC154, CCDC160, CCDC169-SOHLH2, CCDC180, CCDC183, CCDC3, CCDC30,
CCDC39, CCDC40, CCDC80, CCDC85A, CCL2, CCL27, CCN2, CCN5, CD1D, CD200, CD24, CD33, CD36, CD68, CD7, CD74, CDC42EP1, CDC42EP5, CDH10, CDH18, CDH19, CDH6, CDH7, CDH8, CDH9,
CDK15, CDO1, CEACAM1, CEACAM5, CEACAM6, CEACAM7, CEBPD, CELF2, CELF6, CELSR2, CEND1, CERS4, CERT1, CES3, CFAP299, CFAP44, CFAP70, CFB, CFH, CFHR1, CFHR2, CFI, CFTR, CGA, CGB1,
CGB2, CGB3, CGB5, CGB7, CGB8, CGNL1, CHADL, CHI3L1, CHL1, CHODL, CHRM1, CHRM2, CHRNA3, CHRNA9, CHST15, CHST2, CHSY3, CIITA, CILK1, CKB, CLDN11, CLDN14, CLEC1A, CLIC3, CLIC5,
CLMP, CLPSL2, CLU, CMTM5, CNIH2, CNTN1, CNTN4, CNTN5, CNTN6, CNTNAP2, COBL, COCH, COL11A2, COL12A1, COL14A1, COL15A1, COL16A1, COL1A1, COL1A2, COL22A1, COL24A1, COL26A1, COL27A1, COL28A1, COL3A1,
COL5A1, COL5A2, COL5A3, COL6A6, COL7A1, COL8A1, COL9A2, COLEC12, COLQ, CORO7, CPA4, CPE, CPED1, CPQ, CPXM2, CPZ, CRH, CRIP1, CRISPLD1, CRISPLD2, CRLF1, CRYAB, CRYBA1, CRYGS, CRYL1,
CSAD, CSF1, CSMD3, CSRP2, CSRP3, CTNNA2, CTNND2, CTSF, CTSH, CTSK, CTSO, CTSS, CTTNBP2, CUBN, CXCL10, CXCL11, CXCL14, CYBRD1, CYP1B1, CYP27A1, CYP2E1, CYP2U1, CYP46A1, CYP4X1, CYRIA,
CYSLTR1, CYSLTR2, CYSRT1, CYTL1, DAB1, DACH1, DACT3, DAPL1, DCAF8L1, DCAF8L2, DCLK1, DCN, DCT, DCX, DDIT4L, DEF6, DEFB131A, DEFB131B, DEPP1, DEPTOR, DIO2, DKK1, DKK2, DKK3, DKKL1,
DLEU7, DLX2, DLX3, DLX4, DLX5, DLX6, DMBT1, DMD, DMKN, DNAAF11, DNAJB5, DNER, DOCK8, DOK3, DOK5, DOK6, DPY19L2, DPY19L2P1, DPY19L2P2, DRD2, DSC3, DSEL, DTNA, DUSP15, DUSP8,
DYNC1I1, DYNLRB2, EBF1, EBF2, EBF4, ECM1, EDIL3, EDN3, EEIG1, EEPD1, EFEMP1, EFEMP2, EGFL8, EGFR, EGLN3, EIF4E3, EIF4EBP3, ELAVL2, ELF3, ELFN2, ELOVL3, EMCN, ENDOD1, ENOX1, ENPP2,
ENPP5, ENTHD1, ENTREP1, ENTREP2, EPAS1, EPB41L3, EPHA5, EPHX2, EPSTI1, EPYC, ESRP1, ESRRG, F2RL2, F8, FAM107A, FAM110B, FAM110D, FAM117A, FAM135B, FAM13C, FAM167B, FAM171A2, FAM209A, FAM209B, FAM20A,
FAM221A, FAM227A, FAM229A, FAM50B, FAM78B, FANK1, FAP, FAT3, FAT4, FAXDC2, FBLN1, FBLN2, FBXL16, FBXL7, FBXO2, FCGR1A, FCGR1BP, FCMR, FCRLA, FGB, FGF1, FGF22, FGF5, FGF7, FGG,
FGL1, FGL2, FHDC1, FHIT, FHL1, FIBIN, FKBP7, FLRT1, FLT1, FLVCR2, FMO1, FMO3, FMO5, FN1, FN3K, FOLH1, FOLH1B, FOLR1, FOSL2, FOXD3, FOXD4, FOXD4L1, FOXD4L3, FOXD4L4, FOXD4L5,
FOXD4L6, FOXF1, FOXH1, FOXP1, FOXP2, FRAS1, FREM2, FRMD7, FSCN2, FSTL1, FXYD1, FXYD3, FXYD6, FXYD6P3, FZD4, GAB1, GABRA2, GABRB1, GABRB2, GABRE, GAD1, GALNT12, GALNT15, GALNT3, GALNT5,
GAP43, GARIN1A, GAS1, GAS2, GAS7, GASK1B, GATA3, GBP1, GBP2, GBP3, GDF5, GDNF, GFRA1, GFRA2, GJA1, GJA3, GJA5, GJB2, GLDC, GLIPR1, GLT8D2, GOLT1A, GP1BB, GPC3, GPC4,
GPC5, GPM6B, GPNMB, GPR155, GPR162, GPR20, GPR35, GPRC5C, GPT, GPX3, GRAMD2B, GREM2, GRIA2, GRIK2, GRIK3, GRIN2A, GRM3, GSTM2, GTF2IRD2, GTF2IRD2B, GUCY1A1, GUCY1A2, GZMB, GZMH, H1-2,
H1-3, H1-4, H2AC12, H2AC4, H2AC8, H2BC11, H2BC13, H2BC18, H2BC5, H3-3A, H3-5, H3C13, H3C14, H3C15, H3C2, H4C1, H4C11, H4C12, H4C13, H4C14, H4C15, H4C16, H4C2, H4C3, H4C4,
H4C5, H4C6, H4C8, H4C9, HAS2, HBE1, HCST, HDAC9, HECW1, HEPH, HLA-DMA, HLA-DMB, HLA-DOA, HLA-DOB, HLA-DQA1, HLA-DQA2, HLA-DQB1, HLA-DQB2, HLA-DRA, HLA-DRB1, HLA-DRB3, HLA-DRB4, HLA-DRB5, HLF, HLX,
HMGCLL1, HPD, HPGD, HRCT1, HS6ST3, HSD17B2, HSD3B7, HSF4, HSPA12A, HSPA1A, HSPA1B, HSPA2, HSPB3, HSPB8, HYAL1, ICAM1, ID2, ID4, IDO1, IDUA, IFI44L, IFIT1, IFIT1B, IFIT2, IFIT3,
IFITM1, IFITM10, IFITM2, IFITM3, IGF1, IGFBP3, IGFN1, IGSF10, IGSF11, IL11RA, IL16, IL17RD, IL18BP, IL1B, IL22RA2, IL24, IL33, IL34, IL4I1, IL6, IL7, ILDR2, INHA, INKA1, INPP5D,
INSC, INSYN1, IQCN, IRF6, IRS2, ITGA11, ITGA6, ITGA8, ITGB8, ITIH4, ITIH5, ITM2A, IZUMO3, IZUMO4, JAKMIP3, JMJD7-PLA2G4B, JUN, KANK4, KAT2B, KCNB1, KCND3, KCNE4, KCNH5, KCNJ3, KCNJ8,
KCNK2, KCNMB4, KCNQ2, KCNS3, KCNT2, KCTD12, KCTD8, KHDRBS2, KIT, KITLG, KLHDC1, KLK6, KLKB1, KREMEN1, KRT12, KRT23, KRT5, KRT6A, KRT6B, KRT6C, KRTAP13-1, KRTAP13-2, KRTAP13-4, KRTAP3-1, KRTAP7-1,
L1CAM, L3MBTL1, LACC1, LAMA2, LAMP5, LARGE1, LAT, LBP, LDB2, LENEP, LGALS12, LGALS9, LGALS9B, LGALS9C, LGR4, LGR5, LHB, LHFPL6, LHX9, LIPC, LIX1, LMO3, LMOD1, LMTK1, LOXL1,
LPAR1, LPAR2, LPAR4, LRFN5, LRG1, LRP1, LRP1B, LRRC15, LRRC17, LRRC4C, LRRC7, LRRC75A, LRRK2, LRRN2, LRRTM4, LSAMP, LSMEM2, LST1, LTB, LTBP1, LTF, LUM, LURAP1L, LUZP2, LY96,
LYPD1, LYPD6, LYPD6B, LYST, MAF, MAFB, MAGEA1, MAGEA10, MAGEA11, MAGEA12, MAGEA2, MAGEA2B, MAGEA3, MAGEA4, MAGEA6, MAGEA8, MAGEA9, MAGEA9B, MAGEH1, MAGEL2, MAL2, MAN2A2, MAOA, MAP1A, MAP1B,
MAP2, MAP3K8, MAPK15, MAPK4, MASP2, MATN2, MB, MC4R, MDGA1, MEF2C, MEGF10, MEGF6, MEIG1, MELTF, MEOX1, MERTK, MFAP3L, MFAP4, MGAM, MGAT4C, MGP, MICOS10-NBL1, MID1, MITF, MKX,
MME, MMP1, MMP11, MMP12, MMP13, MMP15, MMP17, MMP19, MMP24, MMP28, MMP3, MOB3B, MOG, MOXD1, MPP7, MPPED2, MPZ, MR1, MSLN, MST1, MST1L, MTCL1, MUC1, MUC15, MUC16,
MUC20, MUSTN1, MXD4, MXRA8, MYL9, MYLK, MYO3B, MYOT, MYRIP, NAALADL2, NALF1, NAT1, NAT2, NAV2, NAV3, NBL1, NCALD, NCAM1, NCAN, NDP, NDST4, NEFL, NEIL1, NELL2, NETO1,
NEUROG2, NEXN, NFASC, NFATC2, NFATC4, NFIL3, NGFR, NHLRC4, NIBAN1, NID2, NIM1K, NINJ2, NKAIN4, NKX3-2, NNAT, NPAS3, NPB, NPR3, NPTXR, NPW, NR0B1, NR2F1, NRG1, NRN1L, NRXN2,
NTF4, NTM, NTN3, NTNG1, NTNG2, NTRK2, NTRK3, NTS, NUAK1, NUPR1, NXF3, NXN, NXPH2, ODAD2, OGN, OLFM2, OLFML1, OLFML2A, OLFML2B, OLR1, OMD, OR2H2, OR6C70, ORAI3, OSR1,
OSR2, OTOGL, P2RX4, P2RX6, P2RX7, P3H2, PALMD, PAMR1, PAPPA, PAPPA2, PARD3B, PARM1, PASD1, PAX2, PBX1, PBXIP1, PCBP3, PCDH1, PCDH10, PCDH11X, PCDH11Y, PCDH17, PCDH18, PCDH20, PCDH7,
PCDH9, PCDHA10, PCDHA2, PCDHA3, PCDHA6, PCDHA8, PCDHA9, PCDHB1, PCDHB10, PCDHB11, PCDHB12, PCDHB13, PCDHB14, PCDHB3, PCDHB4, PCDHB7, PCDHB8, PCDHB9, PCDHGA10, PCDHGA7, PCDHGB2, PCDHGB8P, PCSK1N, PCSK2, PCSK5,
PCSK6, PDCD1LG2, PDE11A, PDE1A, PDE5A, PDGFD, PDGFRB, PDGFRL, PDIA2, PDPN, PDZK1IP1, PDZRN4, PEDS1, PEDS1-UBE2V1, PENK, PGM2L1, PGM5, PHACTR1, PHACTR3, PI15, PIANP, PID1, PIEZO2, PIGZ, PIK3IP1,
PIK3R1, PILRB, PKD1L2, PKDCC, PKHD1, PKIB, PKNOX2, PLA2G1B, PLA2G4B, PLA2G4C, PLAAT1, PLAC8L1, PLAT, PLB1, PLCL1, PLCXD3, PLEKHA6, PLEKHA7, PLEKHS1, PLIN4, PLP1, PLPP3, PLPP4, PLPPR4, PLSCR4,
PLXDC1, PLXDC2, PLXNB1, PLXNB3, PNCK, PODNL1, POPDC1, POSTN, PPARGC1A, PPFIBP2, PPM1H, PPP2R2B, PPP4R3C, PRAG1, PRDM16, PRDM7, PRDM9, PRELP, PRG4, PRICKLE4, PRIMA1, PRKG1, PRLR, PROK1, PROK2,
PROS1, PRPH, PRR16, PRRT2, PRRX1, PRSS12, PRSS23, PRSS35, PRUNE2, PSG1, PSG3, PSG4, PSG6, PSG7, PSG8, PSG9, PSPN, PTCD1, PTGFR, PTGS1, PTN, PTP4A3, PTPRCAP, PTPRD, PTPRZ1,
PTX3, QPRT, QRFP, RAB11FIP4, RAB26, RAB27B, RALYL, RANBP3L, RARB, RARRES2, RASGEF1C, RASGRP3, RASL11A, RASSF4, RASSF5, RASSF9, RCAN2, RCVRN, RDH5, REC8, RELN, RENBP, RERG, RFPL1, RFPL2,
RFPL3, RFPL4A, RFPL4AL1, RGCC, RGL1, RGR, RGS8, RGS9, RHBDL1, RHBDL3, RHOBTB1, RHOU, RMDN2, RNASE1, RNASE4, RNF144B, RNF150, RNF152, RNF224, RNF43, RNLS, ROBO2, ROPN1, ROPN1B, ROR2,
ROS1, RPL10L, RPL21, RPRM, RPRML, RSAD2, RSPH1, RSPO2, RSPO3, RSRP1, RTN1, RTN4RL1, RTP4, RUNDC3A, RUNX2, RXRG, S100B, S1PR1, S1PR3, SAA1, SAA2, SAMD12, SCEL, SCG5, SCIN,
SCN1B, SCN2A, SCN4B, SCN9A, SCRG1, SCUBE3, SDC2, SDCBP2, SDK1, SDK2, SEC14L5, SEC16B, SEC31B, SECTM1, SEL1L3, SELENBP1, SELENOM, SELENOP, SELL, SELPLG, SEMA3B, SEMA3C, SEMA3E, SEMA4A, SEMA6D,
SERPINF1, SERPING1, SERPINI1, SERTM2, SESN3, SETBP1, SGCA, SGCD, SGCZ, SH3GL2, SHBG, SHC2, SHISA3, SIAE, SIGLEC6, SIPA1L2, SLAMF7, SLC12A8, SLC15A3, SLC16A2, SLC16A8, SLC16A9, SLC17A7, SLC22A17, SLC23A2,
SLC23A3, SLC25A27, SLC25A29, SLC25A34, SLC26A1, SLC26A7, SLC27A6, SLC2A10, SLC2A4, SLC2A6, SLC34A3, SLC35F1, SLC37A2, SLC38A4, SLC40A1, SLC43A2, SLC44A3, SLC44A5, SLC46A3, SLC4A11, SLC5A12, SLC5A7, SLC6A16, SLC7A8, SLC8A1,
SLC9A9, SLIT2, SLIT3, SLITRK3, SLITRK6, SLN, SLPI, SMPD1, SMPDL3B, SNAI2, SNCA, SNCAIP, SNN, SNORC, SNTG1, SNX32, SOCS1, SOD2, SOHLH2, SORBS1, SORCS2, SOX13, SOX2, SOX4, SOX6,
SOX9, SPARCL1, SPATA45, SPINK1, SPINK13, SPINK6, SPINT1, SPOCK3, SPON2, SPP1, SPTBN5, SPTLC3, SQOR, SRCIN1, SRPK3, SSBP2, SSC5D, SST, ST3GAL6, ST6GALNAC2, ST6GALNAC5, ST8SIA1, STARD13, STARD5, STIMATE,
STK32A, STKLD1, STON1, STON1-GTF2A1L, STON2, STOX2, STXBP6, SUCNR1, SULF1, SULT1C2, SULT1E1, SUSD2, SUSD4, SVEP1, SYBU, SYNM, SYP, SYT12, SYT4, SYTL1, SYTL2, TAC1, TAFA2, TAGLN, TAMALIN,
TAPBPL, TAS1R3, TAS2R10, TAS2R3, TAS2R4, TBC1D10C, TDO2, TECTB, TEK, TENM2, TENM3, TENM4, TENT5C, TEX22, TEX36, TFAP2A, TFAP2B, TFF3, TGFB2, TGFB3, TGFBR3, THBS1, THBS3, THSD7A, TICAM2,
TIMP2, TIMP4, TLCD2, TLE2, TLL1, TLL2, TLR1, TLR5, TMCC2, TMEFF2, TMEM100, TMEM130, TMEM132A, TMEM132B, TMEM171, TMEM178A, TMEM178B, TMEM200A, TMEM229B, TMEM253, TMEM255A, TMEM273, TMEM38A, TMEM47, TMEM52B,
TMEM59L, TMEM63C, TMEM74B, TMEM86A, TMEM8B, TMOD1, TMOD2, TMPRSS15, TMPRSS3, TMTC1, TNFRSF10A, TNFRSF10B, TNFRSF10C, TNFRSF10D, TNFRSF14, TNFRSF9, TNFSF10, TNFSF12, TNFSF12-TNFSF13, TNFSF13, TNFSF13B, TNFSF14, TNFSF15, TNIK, TNN,
TNNC1, TNNC2, TNNI3, TNNT2, TNP1, TNS3, TOR4A, TOX, TP53INP1, TP53INP2, TP63, TPRG1, TRABD2B, TRIM34, TRIM50, TRIM9, TRO, TRPC4, TRPM3, TRPV3, TSHZ2, TSHZ3, TSNAXIP1, TSPAN11, TSPAN15,
TSPAN7, TSPAN8, TSTD1, TTC9B, TTLL3, TTLL6, TTR, TTYH2, TUBB4A, TXNIP, TYRP1, UBA7, UBD, UCN, UNC5B, UNC5C, USP2, UTS2, VANGL2, VASN, VAV3, VCAM1, VCAN, VGLL3, VIPR1,
VIT, VPREB3, VSIR, VSTM2B, VTN, VWA1, VWCE, VWDE, VXN, WSCD1, XAF1, XKR4, YPEL4, ZBBX, ZBTB32, ZBTB7C, ZDHHC15, ZEB2, ZFP2, ZFPM2, ZGLP1, ZMYND15, ZNF107, ZNF117, ZNF208,
ZNF239, ZNF423, ZNF467, ZNF490, ZNF503, ZNF536, ZNF595, ZNF608, ZNF648, ZNF670, ZNF703, ZNF708, ZNF716, ZNF718, ZNF726, ZNF728, ZNF729, ZNF732, ZNF880, ZNF90, ZNF91, ZNF99, ZSCAN18
